Organism: Homo sapiens
Source: DisGeNET, all sources
Class: Disease or Syndrome

Score 0.3 or more (24):
- GFPT1 (glutamine--fructose-6-phosphate transaminase 1)
- AGRN (agrin)
- SCN4A (sodium voltage-gated channel alpha subunit 4)
- SLC18A3 (solute carrier family 18 member A3)
- SLC5A7 (solute carrier family 5 member 7)
- CHRND (cholinergic receptor nicotinic delta subunit)
- LRP4 (LDL receptor related protein 4)
- ALG2 (ALG2 alpha-1,3/1,6-mannosyltransferase)
- ALG14 (ALG14 UDP-N-acetylglucosaminyltransferase subunit)
- RAPSN (receptor associated protein of the synapse)
- COLQ (collagen like tail subunit of asymmetric acetylcholinesterase)
- DOK7 (docking protein 7)
- GMPPB (GDP-mannose pyrophosphorylase B)
- VAMP1 (vesicle associated membrane protein 1)
- DPAGT1 (dolichyl-phosphate N-acetylglucosaminephosphotransferase 1)
- MUSK (muscle associated receptor tyrosine kinase)
- COL13A1 (collagen type XIII alpha 1 chain)
- PLEC (plectin)
- LAMB2 (laminin subunit beta 2)
- CHRNB1 (cholinergic receptor nicotinic beta 1 subunit)
- CHRNG (cholinergic receptor nicotinic gamma subunit)
- SNAP25 (synaptosome associated protein 25)
- PREPL (prolyl endopeptidase like)
- SYT2 (synaptotagmin 2)

Score 0.1 to 0.3 (5):
- CHAT (choline O-acetyltransferase)
- CHRNE (cholinergic receptor nicotinic epsilon subunit)
- ACHE (acetylcholinesterase (Yt blood group))
- TAPBPL (TAP binding protein like)
- C17orf107 (chromosome 17 open reading frame 107)

Score below 0.1, mostly text-mined (28):
- CHRNA1 (cholinergic receptor nicotinic alpha 1 subunit)
- CD2AP (CD2 associated protein)
- BCHE (butyrylcholinesterase)
- HNRNPH1 (heterogeneous nuclear ribonucleoprotein H1)
- HNRNPH2 (heterogeneous nuclear ribonucleoprotein H2)
- DAP (death associated protein)
- MYO9A (myosin IXA)
- SRSF1 (serine and arginine rich splicing factor 1)
- UTRN (utrophin)
- EIF3K (eukaryotic translation initiation factor 3 subunit K)
- CAV1 (caveolin 1)
- DES (desmin)
- ERBB3 (erb-b2 receptor tyrosine kinase 3)
- LAMA5 (laminin subunit alpha 5)
- NGFR (nerve growth factor receptor)
- NTRK1 (neurotrophic receptor tyrosine kinase 1)
- SEA (S13 erythroblastosis (avian) oncogene homolog)
- SLC25A1 (solute carrier family 25 member 1)
- SMN1 (survival of motor neuron 1, telomeric)
- SMN2 (survival of motor neuron 2, centromeric)
- TPM3 (tropomyosin 3)
- VCP (valosin containing protein)
- SEMA7A (semaphorin 7A (JohnMiltonHagen blood group))
- DNAJA3 (DnaJ heat shock protein family (Hsp40) member A3)
- RPH3A (rabphilin 3A)
- MACF1 (microtubule actin crosslinking factor 1)
- B3GAT1 (beta-1,3-glucuronyltransferase 1)
- CHD7 (chromodomain helicase DNA binding protein 7)

Disease: Myasthenic Syndromes, Congenital
UMLS: C0751882
